# DNA-binding transcription factor activity

Organism: Nakaseomyces glabratus CBS 138
Source: Gene Ontology annotations
Aspect: molecular function
Evidence codes: IDA direct assay; IEA electronic annotation; IGI genetic interaction; IMP mutant phenotype; IPI physical interaction; ISA sequence alignment

A transcription regulator activity that modulates transcription of gene sets via selective and non-covalent binding to a specific double-stranded genomic DNA sequence (sometimes referred to as a motif) within a cis-regulatory region. Regulatory regions include promoters (proximal and distal) and enhancers. Genes are transcriptional units, and include bacterial operons.

Genes annotated directly (7):
- ABF1 (DNA-binding protein ABF1): enables, IPI PMID:39360930
- AP1: enables, IGI with SGD:S000004466 PMID:17046176; ISA PMID:17046176
- MSS11 (Mss11p): enables, IMP PMID:38239503
- PDR1 (drug-responsive transcription factor PDR1): enables, IDA PMID:21131438
- PHO4 (phosphate-sensing transcription factor PHO4): enables, IDA PMID:40533454
- SKN7 (kinase-regulated stress-responsive transcription factor SKN7): enables, ISA PMID:19693686
- ZCF11: enables, IDA PMID:40175304

Genes annotated directly: enables, IEA (28):
- CAGL0F08195g
- CAGL0G01782g
- HAP1B
- CAGL0G04389g
- MET28 (Met28p)
- HAP2 (transcription activator HAP2)
- CAGL0B04895g
- CAGL0M06919g
- HAA1 (Haa1p)
- YAP6 (Yap6p)
- CST6 (Cst6p)
- HAC1 (transcription factor HAC1)
- AMT1
- YAP3b (bZIP transcription factor)
- CAGL0L03157g
- CAGL0J10120g
- CAGL0G08866g
- YAP7 (bZIP transcription factor)
- SKO1 (Sko1p)
- CAGL0H03751g
- TEC2
- AP5
- CAD1 (Cad1p)
- STE12
- CAGL0D02904g
- CAGL0I07183g
- CAGL0M07590g
- GAT1 (Gat1p)

Further genes annotated to more specific terms (44):
HAP1A, SUT2, CAGL0G08844g, ARG81, CAGL0E05434g, CEP3, ZCF15, CAGL0M11440g, CAGL0A00583g, CAGL0D03850g, CAGL0H01507g, CAGL0K11902g, WAR1, TOG1, MCM1, STB5, CAGL0M02651g, UPC2A, MATalpha2, HAL9, UPC2B, SWI6, CAGL0K06985g, CAGL0J07150g, CAGL0G07249g,
SUT1, CAGL0F06259g, CAGL0F02519g, CAGL0L09691g, RGT1, SEF1, CAGL0M03025g, CAGL0M05907g, MTL1a, CAGL0H01683g, CAGL0K05643g, CAGL0G09757g, CAGL0D02486g, CAGL0L03377g, CAGL0H00396g, CAGL0L03674g, PHO2, CAGL0M12298g, MTLalpha2

Identifier: GO:0003700
Synonyms: DNA binding transcription factor activity; gene-specific transcription factor activity; sequence-specific DNA binding transcription factor activity
Parent terms: is a transcription regulator activity
Child terms with annotated genes: DNA-binding transcription factor activity, RNA polymerase II-specific (51); DNA-binding transcription activator activity (6); DNA-binding transcription repressor activity (2)
